Transcription factor: CREM (cAMP responsive element modulator) (part 6 of 6)
Species: Homo sapiens
Database: UniBind robust binding sites
Method: ChIP-seq peaks with a well-placed motif match, within 1000 bases of a transcription start site; from most of the collection's experiments

Genes with a site, most supported first, continued:
KLHDC8B, C3orf62, AMT, BSN, BSN-DT, RNF123, MST1, INKA1, RBM6, RBM5, SLC38A3, MIR5787, IFRD2, HYAL2, TUSC2, RASSF1, ENSG00000235058, NPRL2, CYB561D2, ENSG00000272104, LOC101928965, RNA5SP131, HEMK1, CISH, RAD54L2,
RRP9, ENSG00000280422, PCBP4, RPL29, TLR9, ENSG00000173366, NT5DC2, NEK4, ITIH4, STIMATE, STIMATE-MUSTN1, PRKCD, AC097015.1, ARHGEF3-AS1, SPATA12, AC097358.2, IL17RD, APPL1, HESX1, DNASE1L3, AC098479.1, AC138057.1, THOC7, KBTBD8, AC020655.1,
AC114401.1, FRMD4B, SAMMSON, MIR1284, LOC105377155, UBE2Q2P9, LINC00870, AC112219.2, AC134508.2, LOC124909396, SHQ1, PDZRN3, LINC02050, CADM2, HTR1F, LOC105377198, EPHA3, ENSG00000234629, LINC00879, CRYBG3, ENSG00000282527, AC026100.1, GPR15, ENSG00000285635, ENSG00000244153,
ST3GAL6, ENSG00000239445, DCBLD2, AC091212.1, LINC00973, ADGRG7, ABI3BP, SENP7, CBLB, ENSG00000288848, AC079382.2, ENSG00000242759, LINC01215, HHLA2, MYH15, MORC1, PHLDB2, ABHD10, GCSAM, TBILA, CCDC80, SIDT1, USF3, ENSG00000239280, GRAMD1C,
MIR568, IGSF11, ARHGAP31, ADPRH, ENSG00000272967, PLA1A, ENSG00000286584, COX17, CFAP91, ENSG00000285585, GSK3B, GSK3B-DT, NDUFB4, HGD, STXBP5L, AC072026.2, RNU4-62P, RN7SL172P, ILDR1, CD86, ENSG00000275348, PARP15, PDIA5, HACD2, ENSG00000239523,
CCDC14, SLC12A8, ZNF148, ENSG00000289324, OSBPL11, ALG1L1P, ALDH1L1, ALDH1L1-AS2, KLF15, ZXDC, AC112482.2, PODXL2, ENSG00000285600, AC117480.1, EEFSEC, DNAJB8, GATA2, ENSG00000244300, AC080005.1, AC108673.3, MBD4, IFT122, RHO, AC097105.1, ATP2C1,
NUDT16L2P, NUDT16-DT, NUDT16, NPHP3, NPHP3-AS1, NPHP3-ACAD11, TMEM108, BFSP2-AS1, ENSG00000288700, PCCB, STAG1, STAG1-DT, NME9, LINC01391, FOXL2, FOXL2NB, MRPS22, CLSTN2, RASA2, ATR, PAQR9, PAQR9-AS1, U2SURP, U2SURP-AS1, PLSCR2,
PLSCR1, PFN2, ENSG00000240477, ENSG00000289086, LOC101928105, ENSG00000244265, GPR171, P2RY12, AADACP1, MBNL1, P2RY1, RAP2B, ENSG00000290079, MME, MISO1, GMPS, AC084036.1, TIPARP, RSRC1, IQCJ-SCHIP1, ZBBX, PDCD10, SERPINI1, GOLIM4, AC069243.1,
RPL21P43, MECOM, ACTRT3, AC078802.1, ENSG00000244039, GPR160, RNU4-38P, PLD1, ENSG00000236686, NAP1L5P1, ENSG00000226779, TBL1XR1, LINC00501, GNB4, RPL29P34, MTHFD2P7, LOC124906348, H3P13, USP13, PEX5L, PEX5L-AS2, FXR1, MCF2L2, AC131235.3, EIF2B5,
ENSG00000272721, DVL3, AP2M1, ABCF3, VWA5B2, MIR1224, CAMK2N2, EIF4G1, POLR2H, CHRD, MAGEF1, LOC107986163, AC107294.1, AC107294.3, ENSG00000288576, VPS8, C3orf70, NMRAL2P, ETV5, ENSG00000283390, AHSG, GPS2P2, SNORD2, LINC02043, ST6GAL1,
SST, BCL6-AS1, TP63, P3H2, P3H2-AS1, LINC02026, LINC02028, ENSG00000214145, ATP13A3, ENSG00000233058, LSG1, LINC01972, LINC01968, MIR3137, RN7SL36P, LOC124909475, XXYLT1, RPL24P6, ENSG00000282206, ENSG00000289929, LINC00885, ENSG00000289219, ZDHHC19, TM4SF19, ENSG00000273331,
UBXN7, UBXN7-AS1, ENSG00000232065, PAK2, PIGZ, ENSG00000233487, MELTF, DLG1, AC128709.1, LOC105374308, AC128709.3, SDHAP4, LRCH3, RPL35A, RNU6-821P, ENSG00000226435, ENSG00000291192, ZNF876P, ZNF141, ENSG00000251535, AC079140.6, ABCA11P, SLC49A3, PCGF3-AS1, CPLX1,
FGFRL1, ENSG00000215367, SPON2, AC078852.1, AC147067.1, FAM53A, FGFR3, NICOL1, ASPNAT, MXD4, CFAP99, TNIP2, SH3BP2, ADD1, MSANTD1, RGS12, RPL7AP29, LRPAP1, AC105415.1, JAKMIP1, C4orf50, JAKMIP1-DT, KIAA0232, TBC1D14, AC097382.3,
CFAP184, ENSG00000245468, AFAP1, RNA5SP152, LOC100129344, LOC100422637, CLNK, NKX3-2, KLF17P2, ZBED11, ENSG00000288606, MED28, MED28-DT, PPARGC1A, DHX15, SOD3, ANAPC4, SMIM20, LOC124900179, ENSG00000288940, ARAP2-AS1, ENSG00000261761, MIR4801, PGM2, TBC1D1,
KLF3, ENSG00000231160, TLR1, TLR6, TMEM156, KLHL5, KLB, AC108471.3, RNU7-11P, RBM47, RNA5SP160, RPL12P20, SHISA3, ATP8A1, ENSG00000260519, SLC10A4, FRYL, SPATA18, USP46, USP46-DT, RASL11B, LNX1, LNX1-AS2, CHIC2, ENSG00000287534,
NMU, EXOC1-AS1, PPAT, HOPX, REST, AC069307.1, NOA1, TMPRSS11F, LOC100422188, ENSG00000249472, UGT2B10, ENSG00000248547, UGT2A3, ENSG00000251685, UGT2B7, LOC642474, UGT2B11-AS1, UGT2B11, ENSG00000215110, UGT2B4, SULT1E1, ENAM-AS1, UTP3, AC009570.1, MOB1B,
MOB1B-AS1, SLC4A4, NPFFR2, ADAMTS3, ALB, CXCL8, CXCL3, PARM1, CDKL2, USO1, NAAA, CXCL11, SCARB2, FAM47E, AC107072.1, SEPTIN11, ENSG00000289586, ENSG00000234036, AC092674.1, AC112253.1, ENSG00000239793, NAA11, ANTXR2, RPSAP39, FGF5,
RASGEF1B, COPS4, GPAT3, CDS1, WDFY3-AS1, PTPN13, KLHL8, HSD17B11, ABCG2, TIGD2, MMRN1, AC105445.1, PDLIM5, AC019131.1, LAMTOR3, H2AZ1, ENSG00000245322, PPP3CA, PPP3CA-DT, BANK1, SLC39A8, NPNT, TBCK, AIMP1, GIMD1,
PAPSS1, SGMS2, CYP2U1, CASP6, PLA2G12A, CFI, ENSG00000285330, ELOVL6, PITX2, LOC105377366, LINC02945, FAM241A, ENSG00000243280, TIFA, UGT8, SYNPO2, ARLN, FGF2, AFG2A, NUDT6, LOC124900774, SPRY1, ENSG00000251526, LINC01091, FAT4,
LINC02615, AC078850.2, PES1P1, AC015631.1, NDUFC1, NAA15, MGST2, ENSG00000290022, ENSG00000250698, SCOC, CLGN, TBC1D9, ENSG00000273472, RNF150, IL15, GAB1, GUSBP5, HHIP, HHIP-AS1, SMAD1, AC104791.1, ENSG00000279481, LSM6, MIR7849, TMEM184C,
ENSG00000251298, ARHGAP10, RNA5SP168, FHIP1A, FHIP1A-DT, LINC02273, RN7SL446P, RPS3AP18, FHDC1, ENSG00000287642, TRIM2, ENSG00000288637, RNU6-1196P, MND1, TMEM131L, ENSG00000250910, MAP9, GASK1B, NUDT19P5, LOC101928007, RAPGEF2, FSTL5, FAM218A, PALLD, AC080188.1,
RNY4P17, SH3RF1, LINC02174, GALNT7-DT, HMGB2, ENSG00000288728, SAP30, SAP30-DT, RNU6-1096P, HAND2, HAND2-AS1, MIR4276, HPGD, ENSG00000251584, GLRA3, SPATA4, SPCS3, SPCS3-AS1, ENSG00000289149, NEIL3, AGA, RNU2-34P, DCTD, LOC112268472, ENSG00000250636,
AC019193.2, WWC2, WWC2-AS2, WWC2-AS1, ING2-DT, TRAPPC11, RWDD4, AC074194.1, ENSG00000249096, AC099343.2, ENSG00000254233, CASP3, ACSL1, ENSG00000286256, MIR3945HG, ENSG00000248517, ENSG00000279460, SLC25A4, CCDC110, ENSG00000249679, PDLIM3, SORBS2, CYP4V2, FLJ38576, ENSG00000213332,
RNU6-1055P, F11-AS1, AC107050.1, ENSG00000249539, LOC101930028, FRG1, FRG1-DT, LRRC14B, AHRR, CEP72, ENSG00000249650, AC122719.3, LOC124900931, AC116351.2, ENSG00000287486, ENSG00000271119, ENSG00000291055, ENSG00000188002, SDHAP3, NDUFS6, IRX4, ENSG00000249116, LOC124901165, ENSG00000248118, LINC02236,
LINC02226, MIR4458HG, AC091965.1, ENSG00000279075, CMBL, AC092336.1, LINC02212, LINC02213, ANKRD33B, ENSG00000251196, RNU6-429P, ENSG00000288967, FTH1P10, AC026785.2, LINC02218, MTMR12, ZFR, TARS1, ENSG00000249572, RXFP3, SLC45A2, LOC124900957, RAI14, AC025754.1, PRLR,
NADK2, SLC1A3, ENSG00000248587, EGFLAM-AS4, AC008964.1, C9, DAB2, ENSG00000289699, LINC02104, AC114977.2, SELENOP, PRELID3BP5, ENSG00000251131, EMB, ISL1, ISL1-DT, FST, NDUFS4, LINC02105, SNX18, ENSG00000280159, AC034238.3, CCNO, CCNO-DT, SLC38A9,
RNA5SP185, ENSG00000248727, MIER3, ENSG00000250961, PLK2, ERCC8, NDUFAF2, SMIM15, ENSG00000251279, ENSG00000250313, ENSG00000229666, ENSG00000273860, PIK3R1, AC010273.2, CENPH, ENSG00000280187, KGD4, MAP1B, ENSG00000285804, FCHO2, ENSG00000272081, FOXD1, ENSG00000251604, LINC01332, ENC1,
ENSG00000271714, ENSG00000242198, CERT1, POLK, SAP18P1, ENSG00000248127, F2RL2, F2R, ENSG00000225407, AP3B1, SCAMP1, SCAMP1-AS1, ARSB, LOC124901013, THBS4-AS1, FAM151B, FAM151B-DT, RPS23, ENSG00000205464, ENSG00000249664, VCAN, ENSG00000288740, POLR3G, MBLAC2, NR2F1,
MIR2277, ENSG00000287180, MCTP1, RHOBTB3, GGCTP1, ENSG00000250362, PCSK1, AC020900.1, LNPEP, ENSG00000251513, RIOK2, AC008883.3, RGMB, RGMB-AS1, RPS9P3, PAM, SLC25A46, STARD4-AS1, REEP5, CCDC112, TICAM2, ENSG00000249249, TMED7, TMED7-TICAM2, SEMA6A,
ENSG00000250678, DMXL1, ENSG00000249494, FAM170A, PRR16, SNX24, ENSG00000249996, CSNK1G3, ENSG00000288766, ENSG00000249112, LINC02240, GRAMD2B, LOC124901189, PHAX, C5orf63, ENSG00000279446, PRRC1, ISOC1, LYRM7, ENSG00000290020, AC063976.1, P4HA2, MIR3936, SLC22A5, MIR3936HG,
ENSG00000197536, ENSG00000283782, ENSG00000230612, SEPTIN8, LEAP2, ZCCHC10, ENSG00000287054, AC010307.3, ENSG00000250409, AC005355.1, DDX46, C5orf24, PCBD2, ENSG00000279799, PITX1, AC008406.3, TGFBI, KLHL3, ENSG00000287067, LRRTM2, MZB1, DNAJC18, CXXC5, CXXC5-AS1, ENSG00000250692,
NRG2, ENSG00000254363, CD14, IK, NDUFA2, MIR3655, ZMAT2, ENSG00000288892, PCDHB16, ENSG00000279068, PCDHGB6, PCDHGA11, DIAPH1-AS1, RELL2, HDAC3, ARAP3, ENSG00000289478, PCDH1, ENSG00000254099, NDFIP1, SPRY4, LINC01844, ARHGAP26, ENSG00000230789, ENSG00000249881,
RPL35AP17, ENSG00000239602, TCERG1, ADRB2, PCYOX1L, MIR145, RNU6-588P, RPS14, NDST1, SMIM3, ZNF300, ZNF300P1, TNIP1, ENSG00000289970, AC008641.1, CLMAT3, AC011374.2, MFAP3, FAM114A2, AC008625.1, SAP30L, SAP30L-AS1, LARP1, RPL21P57, CNOT8,
FAXDC2, SOX30, C5orf52, RNF145, ADRA1B, LINC01847, MIR3142HG, CCNG1, ENSG00000254186, LOC102546299, FBLL1, DOCK2, ENSG00000253269, INSYN2B, C5orf58, FBXW11, ENSG00000288799, STK10, UBTD2, AC110011.1, RPL26L1, RPL26L1-AS1, SNORA74B, CREBRF, ENSG00000253428,
LINC01484, LINC01485, CPEB4, MSX2, SFXN1, CEP192P1, AC139493.2, ENSG00000280139, GPRIN1, TSPAN17, UNC5A, ZNF346, FGFR4, RAB24, PRELID1, PFN3, PRR7, ENSG00000246334, DBN1, ENSG00000279821, ENSG00000248996, PDLIM7, FAM193B, ENSG00000272459, RMND5B,
MAML1, MRNIP, MRNIP-DT, RNF130, ENSG00000253480, CNOT6, FLT4, ZFP62, BTNL8, FOXO1B, OR2V2, TRIM41, AC008443.3, FOXQ1, AL359852.2, LINC01600, LINC02521, SERPINB1, ENSG00000230438, SERPINB9, SERPINB6, LINC01011, NQO2, NQO2-AS1, ENSG00000288840,
ENSG00000270504, PXDC1, TGILR, ECI2, ECI2-DT, AL136309.4, AL162718.3, LYRM4-AS1, LY86, ENSG00000288860, RREB1, DSP, DSP-AS1, ENSG00000217746, ENSG00000285216, TFAP2A-AS2, GCNT2, GCNT2P1, SYCP2L, ELOVL2, ELOVL2-AS1, SMIM13, AL022098.1, AL022724.3, ADTRP,
AL022724.2, LOC101928253, AL008729.2, NOL7, ENSG00000261071, MCUR1, RNF182, ENSG00000285639, ENSG00000234261, MYLIP, RNU6-1114P, NHLRC1, DEK, ENSG00000287483, AL031767.1, AL512380.2, ENSG00000289368, ALDH5A1, KIAA0319, RIPOR2, LOC105374981, AL133268.3, ENSG00000262400, CARMIL1, SCGN,
ENSG00000290217, H2BC2P, H2AC2P, H2AC4, ENSG00000234816, H2BC3, H3C3, H3C4, H3C6, H4C6, H2AC10P, H2BC10, ENSG00000290789, BTN2A1, BTN1A1, ZNF322, H4C9, ENSG00000290009, ZNF204P, AL021918.3, H4C13, OR2W4P, ENSG00000176933, PGBD1, ENSG00000273712,
ZSCAN12, GPX5, SCAND3, SCAND3-AS1, LINC00533, LINC01623, ZNF311, HLA-F, ENSG00000225864, HLA-A, ENSG00000227766, RPP21, C6orf136, PPP1R18, IER3, ENSG00000237775, GTF2H4, ENSG00000288473, MUCL3, ENSG00000222895, TCF19, CCHCR1, HCP5, ENSG00000233902, MICB,
NFKBIL1, ATP6V1G2, ATP6V1G2-DDX39B, NCR3, CSNK2B, ENSG00000263020, MSH5, MSH5-SAPCD1, ENSG00000289637, SNORD48, SNORD52, SLC44A4, ZBTB12, ENSG00000244255, PRRT1, MIR6721, ENSG00000225914, ENSG00000196301, HLA-DQA1, TAP2, ENSG00000250264, HLA-DPA1, SLC39A7, RXRB, HCG25,
ENSG00000289975, RGL2, ENSG00000289100, ZBTB22, ZBTB9, ENSG00000274259, KRT18P9, HMGA1, SMIM29-AS1, SMIM29, RPL7P25, ATP6V1FP1, TCP11, DEF6, PPARD, RPL10A, TEAD3, ARMC12, ENSG00000232909, LHFPL5, MAPK13, KCTD20, PXT1, ENSG00000287891, C6orf89,
FGD2, MIR4462, DAAM2, MOCS1, TUBBP9, TDRG1, LINC00951, ENSG00000290034, TREML2, TREM1, LINC01276, FOXP4, FOXP4-AS1, USP49, CCND3, TAF8, MRPS10, BICRAL, RPL7L1, PEX6, KLHDC3, MEA1, CUL9, ENSG00000245261, ZNF318,
DLK2, MRPS18A, AL136131.2, VEGFA, AL136131.3, LOC105375070, SLC29A1, ENSG00000272442, SUPT3H, ENSG00000261080, ENPP5, CYP39A1, SLC25A27, MEP1A, ENSG00000164393, RN7SKP116, OPN5, PTCHD4, AL353138.1, RHAG, LOC100505985, IL17A, MCM3, LOC730101, CILK1,
FBXO9, LOC128031835, ENSG00000219163, GCLC, LINC01564, ENSG00000231441, ZNF451, RAB23, ENSG00000218617, SCAT8, ENSG00000227706, AL713998.4, ADGRB3, ENSG00000230910, LOC127898563, COL19A1, ENSG00000237643, SDHAF4, OGFRL1, LOC100422453, KHDC1, ENSG00000290002, CGAS, SLC17A5, CD109,
CD109-AS1, COX7A2, RNU1-34P, IRAK1BP1, LCAL1, ENSG00000231533, IBTK, ME1, CEP162, TBX18, ENSG00000287294, NT5E, SNX14, ENSG00000213204, CFAP206, ORC3, RARS2, CNR1, LOC124901358, PM20D2, PM20D2-AS1, TUBB3P1, RRAGD, GPR63, FAXC,
PNISR, ENSG00000228506, USP45, CCNC, RPS3P5, GRIK2, LIN28B, PREP, ENSG00000286084, RNU6-527P, ENSG00000289020, LINC02532, CD24, SOBP, NR2E1, SNX3, ENSG00000286562, FOXO3, Z95118.2, ARMC2, SMPD2, PPIL6, MICAL1, GPR6, LOC105377940,
SNORA40C, SLC60A2, SLC60A2-DT, LINC02527, LINC02541, HDAC2, ENSG00000228624, NT5DC1, LOC124901385, ENSG00000234117, RWDD1, ENSG00000289304, DCBLD1, ASF1A, FAM184A, CLVS2, AL591428.1, TPD52L1, HEY2, HEY2-AS1, KIAA0408, AL034349.1, PTPRK, ENSG00000289190, TMEM200A,
SMLR1, MED23, ENPP3, VNN3P, SLC18B1, RPS12, AL355881.1, ENSG00000290029, LINC01010, AL445190.1, MIR3662, PDE7B-AS1, MAP3K5, PEX7, ENSG00000230533, AL591468.2, ARFGEF3, HEBP2, REPS1, TXLNB, CITED2, LINC01625, LOC102723690, ENSG00000288714, ENSG00000237494,
ENSG00000217495, FUCA2, ENSG00000257065, ENSG00000276680, SHPRH, RAB32, ADGB, ADGB-DT, ENSG00000289851, STXBP5, YAP1P1, SAMD5, ENSG00000236591, AL031056.1, ZC3H12D, GINM1, RAET1M, ENSG00000201628, PLEKHG1, AL450344.3, ESR1, SYNE1, CNKSR3, LOC101928868, ENSG00000288520,
ENSG00000275419, ENSG00000287092, ENSG00000289830, ENSG00000220347, AL355297.3, LOC115308161, TMEM242, ENSG00000271040, SNX9-AS1, SYNJ2, SERAC1, GTF2H5, SRP72P2, LOC124901447, RSPH3, TAGAP-AS1, SLC22A3, LPAL2, AL109933.5, ENSG00000274903, MAP3K4, MAP3K4-AS1, AL031121.3, LOC124901499, AL137005.1,
Z97205.2, ENSG00000112541, LINC00602, ENSG00000280057, RAMACL, RNASET2, AL353747.2, ENSG00000235994, AL611929.1, ENSG00000223485, AL135910.1, LINC00574, AL603783.1, FAM120B, PDCD2, PDGFA-DT, PRKAR1B-AS1, AC073957.2, UNCX, MICALL2, ENSG00000225981, ELFN1, ENSG00000205971, ELFN1-AS1, MAD1L1,
BRAT1, TTYH3, ENSG00000288792, GNA12, CARD11, SDK1, AC092428.1, ENSG00000287541, ZNF890P, WIPI2, AC092171.4, LINC02983, ENSG00000273084, ACTB, RNF216-IT1, EIF2AK1, ZDHHC4, ENSG00000290835, LOC107986763, ENSG00000244167, GLCCI1, ICA1, ENSG00000229970, ENSG00000244239, AC007128.2,
NXPH1, ENSG00000283117, PHF14, VWDE, CRPPA, SOSTDC1, ANKMY2, BZW2, AC073333.1, TSPAN13, LOC105375170, ENSG00000236318, ENSG00000280340, MACC1-AS1, SP8, MIR1183, CDCA7L, IL6, IL6-AS1, ENSG00000234513, SNHG26, IGF2BP3, ENSG00000289109, RPS2P32, CCDC126,
ENSG00000290106, MIR148A, AC010719.1, SNX10-AS1, LINC02981, HOXA1, HOTAIRM1, ENSG00000276528, HOXA5, HOXA-AS3, ENSG00000213783, JAZF1, ENSG00000234336, ENSG00000225264, DPY19L2P3, ENSG00000227014, PLEKHA8, AC007285.2, ZNRF2, MIR550A1, MIR550B1, GGCT, AC005154.4, AQP1, NEUROD6,
SLC25A5P5, RP9P, NCAPD2P1, ENSG00000287249, TBX20, ENSG00000289335, ANLN, GPR141, ENSG00000290149, ENSG00000226212, TRG-AS1, TRGV5, AC004837.2, LOC124901619, BLVRA, LINC00957, ENSG00000285596, ENSG00000290758, POLM, GCK, NUDCD3, CCM2, NACAD, ELK1P1, SUN3,
GRB10, LINC01446, VOPP1, ENSG00000223475, AC099681.2, SUMF2, LOC100130849, GUSBP12, ENSG00000227910, ENSG00000287588, ZNF736, ZNF680, ZNF107, BNIP3P11, ERV3-1, ENSG00000239985, CCT6A3P, ENSG00000289108, ZNF92, KCTD7, ENSG00000284461, TYW1, CALN1, SBDSP1, PMS2P7,
STAG3L3, BAZ1B, CLDN3, EIF4H, RCC1L, CCL24, RHBDD2, ENSG00000290729, ENSG00000289059, ZP3, GSAP, ENSG00000273341, CD36, CROT, TP53TG1, ENSG00000273623, ENSG00000276185, ADAM22, ENSG00000228928, AC000065.2, AC000065.1, HEPACAM2, VPS50, AC003092.1, COL1A2,
CASD1, PON2, ENSG00000231170, DLX6, ASNS, BRI3, TMEM130, TRRAP, KPNA7, ARPC1A, ENSG00000284292, LOC105375421, ARPC1B, CYP3A5, CYP3A43, MBLAC1, AC073842.2, LAMTOR4, ENSG00000288976, TRAPPC14, GAL3ST4, PVRIG, AC092849.2, ENSG00000184414, ENSG00000289886,
GIGYF1, SRRT, ACHE, MUC3A, MOGAT3, FIS1, RNU6-1104P, IFT22, CUX1, ALKBH4, LRWD1, MIR5090, RNU6-1136P, FBXL13, NFE4, NAPEPLD, PSMC2, ENSG00000235354, RELN, SRPK2, PUS7, RINT1, ATXN7L1, SYPL1, LINC02577,
PRKAR2B, DNAJB9, THAP5, RNA5SP237, DOCK4, ZNF277, LSMEM1, TMEM168, GPR85, SMIM30, ENSG00000289630, MDFIC, CAV2-DT, CAV2, CAPZA2, ENSG00000276100, MIR6132, ENSG00000275054, ASZ1, CPED1, RNA5SP241, RPL18P4, WASL, WASL-DT, MIR592,
AC000123.1, ENSG00000279265, LRRC4, ENSG00000292309, METTL2B, ENSG00000242588, ENSG00000273270, CALU, CCDC136, FLNC, TNPO3, TPI1P2, ENSG00000242162, ENSG00000241102, SMKR1, LOC105375501, ENSG00000290319, ZC3HC1, TMEM209, CPA5, CPA1, CEP41, KLF14, MKLN1-AS, PODXL,
CHCHD3, RNU6-92P, EXOC4, AC008154.2, ENSG00000273297, AKR1B1, AKR1B15, BPGM, CALD1, AC083870.1, CYREN, AC083862.3, MIR6509, CNOT4, ENSG00000271414, MTPN, ENSG00000289600, LOC100128052, TBXAS1, PARP12, KDM7A, KDM7A-DT, ADCK2, SSBP1, WEE2-AS1,
TRBV7-2, ENSG00000239944, TRBV9, TRBV7-4, TRBV13, TRBV14, TRBV20-1, ENSG00000244273, PRSS2, WBP1LP1, EPHB6, AC245427.1, ENSG00000270729, OR2Q1P, TPK1, CNTNAP2, CUL1, AC005229.4, RNY4, RNY3, ZNF212, AC073314.1, ENSG00000288997, KRABD3, REPIN1,
CDK5, SLC4A2, AGAP3, DRC11L, CHPF2, SMARCD3, NUB1, ENSG00000240132, ENSG00000239911, GALNTL5, AC006348.1, PAXIP1, PAXIP1-DT, HTR5A, HTR5A-AS1, ENSG00000217825, AC099552.5, AC008060.4, LOC105375594, EN2, EN2-DT, CNPY1, AC009403.3, RBM33, NOM1,
ENSG00000280266, ENSG00000233038, ENSG00000289418, PTPRN2, AC004863.1, FBXO25, AC100810.3, CLN8-AS1, MIR596, LOC105377779, ARHGEF10, MIR7160, AC245164.2, ENSG00000253853, LINC03021, ENSG00000250752, FAM86B3P, ENSG00000291048, ENSG00000248538, MSRA, ENSG00000260093, AC034111.2, PRSS51, C8orf74, LOC101929269,
MTMR9, AF131216.4, TDH-AS1, ENSG00000269954, CTSB, MIR3926-1, MIR3926-2, DLC1, ENSG00000253257, TUSC3, ZDHHC2, SLC7A2, MTUS1, FGL1, ASAH1, ENSG00000245281, NAT1, ENSG00000279858, CSGALNACT1-AS1, LOC124901902, FHIP2B, HR, BMP1, PIWIL2, ENSG00000254064,
AC037441.2, R3HCC1, LOXL2-AS1, LOC105379327, NKX3-1, AC107373.3, EBF2, AC011726.3, STMN4, EPHX2, ENSG00000289323, CLU, LOC100130612, ELP3, PNOC, AC021678.2, FBXO16, FZD3, INTS9, HMBOX1, AC108449.2, KIF13B, ENSG00000288735, TEX15, MAK16,
RN7SL621P, DUSP26, LNCMB2, AC137579.1, ZNF703, PLPBP, ENSG00000270865, AP006545.3, STAR, DDHD2, AC084024.4, PLPP5, AC069120.1, AC067817.1, AC007991.3, TCIM, AC009630.2, ANK1, ENSG00000289514, PLAT, VDAC3, CHRNA6, MIR4469, FNTA, POMK,
ENSG00000253186, ENSG00000234713, ENSG00000290028, ENSG00000253330, SPIDR, CEBPD, MCM4, PRKDC, LOC101929268, ENSG00000233858, AC064807.2, ATP6V1H, LYPLA1, MRPL15, RNU6ATAC32P, AC022679.2, SNORA1B, LINC00968, LINC01606, ENSG00000287301, AC104051.1, CYP7A1, AC105150.1, TOX-DT, TOX,
AC068389.2, LOC105375875, MIR124-2HG, MTFR1, TRIM55, RRS1, RRS1-DT, ENSG00000285655, MCMDC2, PPP1R42, EYA1, MSC-AS1, MSC, TRPA1, TERF1, RDH10-AS1, AC111149.2, STAU2-AS1, ELOC, TMEM70, LOC105375903, GDAP1, HEY1, LINC01607, AC036214.2,
AC009686.1, AC009812.1, AC012533.1, LOC105375924, ENSG00000254014, ENSG00000290914, CHMP4C, RBIS, WWP1-AS1, CPNE3, DCAF4L2, RPSAP74, OSGIN2, TMEM64, C8orf88, FLJ46284, TRIQK, VIRMA, VIRMA-DT, DPY19L4, MIR3150BHG, MIR3150A, MIR3150B, PLEKHF2, MTERF3,
PTDSS1, TSPYL5, ENSG00000270682, RPL30, ENSG00000288752, NIPAL2, KCNS2, COX6C, AC105328.1, SPAG1, AP003472.2, ENSG00000253666, ANKRD46, SLEAR, ENSG00000253355, AP001330.1, RRM2B, ENSG00000246263, RPS12P15, ODF1, RPL5P24, ZFPM2, ENSG00000251003, ENSG00000253582, LINC01609,
TRPS1, AARD, SAMD12, ENSG00000281641, ENPP2, ENSG00000253819, AC016405.2, SACK1A, ENSG00000253258, ENSG00000253410, C8orf76, RN7SKP155, ENSG00000253227, TMEM65, NDUFB9, TATDN1, LOC105375743, LINC00964, MRS2P1, ENSG00000255313, AC100858.4, RN7SL329P, ENSG00000253543, CCAT2, MYC,
CASC11, ENSG00000278324, LINC02912, MIR1208, ENSG00000229140, MIR5194, NDRG1, ENSG00000278454, LOC101927845, AC107375.1, CHRAC1, AGO2, ENSG00000280303, ENSG00000280035, PTP4A3, ASTILCS, ENSG00000289477, ARC, ENSG00000289411, LY6K, ENSG00000253196, LYNX1, LYNX1-SLURP2, ENSG00000291308, LY6S-AS1,
ZFP41, ENSG00000264668, ZNF696, ENSG00000272172, TOP1MT, RHPN1, MROH6, EEF1D, TIGD5, SACK1H, MIR4664, IQANK1, ENSG00000254973, SCRIB, AC234917.1, NRBP2, AC109322.2, SPATC1, GPAA1, CYC1, WDR97, HGH1, MROH1, MIR7112, AC233992.1,
SLC52A2, CATSPERQ, SLC39A4, VPS28, ZFTRAF1, AC084125.1, PPP1R16A, LRRC24, ARHGAP39, C8orf33, ZNG1A, DOCK8, AL158832.1, SPATA6L, ECM1P1, JAK2, ENSG00000237553, CD274, PDCD1LG2, UHRF2, GLDC, LINC02851, MPDZ, AL162386.2, NFIB,
AL137017.1, ENSG00000237137, CDCA4P1, PSIP1, CCDC171, SMNP, CDKN2A, CDKN2B-AS1, AL449423.1, CDKN2B, MOB3B, ENSG00000285103, ACO1, TOPORS, ENSG00000288684, B4GALT1, B4GALT1-AS1, CHMP5, BAG1, NOL6, TRBV23OR9-2, ENSG00000227383, MYORG, SPMIP6, DNAI1,
FAM219A, IL11RA, DNAJB5-DT, LOC100420114, ENSG00000279489, AL355377.4, SPATA31G1, FANCG, RUSC2, ENSG00000287287, TESK1, LOC101926948, HINT2, OR13E1P, GLIPR2, CCIN, PAX5, ZCCHC7, LOC105376034, FBXO10, ENSG00000232454, SLC25A51, RNU7-124P, ALDH1B1, ZNG1E,
LINC01506, ENSG00000288771, PTAR1, CFAP95, CFAP95-DT, TRPM3, ENSG00000202217, NMRK1, OSTF1, PRUNE2, IDNK, GKAP1, LOC124900638, GOLM1, LINC02872, ENSG00000288968, DAPK1, CTSL, ENSG00000237747, ENSG00000287750, SPIN1, LOC124902204, ENSG00000231799, GADD45G, ENSG00000285907,
ENSG00000229694, ROR2, FGD3, CARD19, LOC101927993, AL360020.1, MIRLET7D, ZNF169, PCAT7, MIR6081, PTCH1, AL161729.1, RNU6-1160P, SLC35D2, AL133477.3, CTSV, AL590705.1, ENSG00000254483, SUGT1P4-STRA6LP, ENSG00000228957, XPA, HEMGN, TMEFF1, PLPPR1, ZNF189,
MRPL50, ENSG00000286243, SMC2, OR13C2, CT70, FKTN, FKTN-AS1, ENSG00000279609, AL359552.1, KLF4, RPL31P43, CTNNAL1, PALM2AKAP2, TXN, ECPAS, ZNF483, GNG10, RNU6-1013P, UGCG, ENSG00000259953, SNX30, SNX30-DT, ZFP37, SLC31A2, HDHD3,
RGS3, AMBP, AKNA, TNFSF8, DELEC1, CDK5RAP2, MEGF9, ENSG00000270917, C5, CNTRL, AL513122.2, LHX6, RC3H2, RABGAP1, ENSG00000286718, LHX2, ENSG00000236643, OLFML2A, ENSG00000289285, FXNP2, RN7SL30P, MAPKAP1, AL161731.1, ZBTB34, NIBAN2,
STXBP1, CDK9, MIR3960, MIR2861, ENG, ST6GALNAC6, ST6GALNAC6-1, PIP5KL1, EEIG1, NAIF1, LCN2, BBLN, GLE1, SPTAN1, LOC101929270, DYNC2I2, SH3GLB2, ENSG00000204055, ENSG00000224307, LINC01503, AL353803.4, ASB6, PRRX2, UBE2V1P4, TOR1A,
AL136141.1, ENSG00000289933, ABL1, QRFP, ENSG00000236658, FIBCD1, AIF1L, PLPP7, PRRC2B, NTNG2, MED22, RPL7A, SURF1, SURF2, SURF4, STKLD1, FAM163B, VAV2, WDR5, ENSG00000273249, OLFM1, LINC02907, PPP1R26-AS1, LINC01502, KCNT1,
CAMSAP1, ENSG00000238058, LOC107987142, QSOX2, ENSG00000279813, CCDC187, GPSM1, DKFZP434A062, DNLZ, CARD9, ENSG00000289701, EGFL7, LCN8, LCN15, TMEM141, ENSG00000272896, CCDC183, RABL6, AJM1, PHPT1, ENSG00000288873, ENSG00000148362, ABCA2, LINC02908, ENTPD2,
AL807752.3, MAN1B1, MAN1B1-DT, DPP7, GRIN1, TPRN, ENSG00000270259, NRARP, PNPLA7, DPH7, ARRDC1, ENSG00000283411, EHMT1, ARRDC1-AS1, MT-ATP6, MT-CO3, MT-TK, MT-ATP8, MT-ND5, MT-TH, MT-TS2, MT-TL2, PLCXD1, AL672277.1, CRLF2,
SLC25A6, P2RY8, ENSG00000169084, ZBED1, ARSL, PRKX, ZNF839P4, STS, PUDP, MIR4767, ENSG00000228543, RNU6-800P, ARHGAP6, PRPS2, AC079171.1, RAB9A, ASB9, PIR, ACE2, CA5B, CTPS2, RPL12P49, REPS2, CDKL5, ADGRG2,
ENSG00000275800, BCLAF3, DDX53, PRDX4, SAT1, SAT1-DT, LOC127933115, ENSG00000289472, SNRPEP9, PCYT1B, ARX, ENSG00000228933, MAGEB2, MAGEB1, DMD, PRRG1, ENSG00000250349, XK, SRPX, RPGR, AF241728.1, MID1IP1, AF241728.2, AL592164.1, ENSG00000289570,
ENSG00000288856, LINC03099, ENSG00000214045, PPP1R2C, EFHC2, DUSP21, ENSG00000270069, ENSG00000236751, CHST7, ENSG00000226048, RP2, RGN, ENSG00000288759, NDUFB11, RBM10, TIMP1, CFP, ENSG00000283743, ELK1, RNU6-707P, SLC38A5, WDR13, SUV39H1, ENSG00000279155, GPKOW,
ENSG00000289245, MAGIX, ENSG00000279422, PLP2, SYP-AS1, USP27X-DT, USP27X, CLCN5, CCNB3, FAM156A, TSPYL2, IQSEC2, SMC1A, RIBC1, HSD17B10, FAM120C, MAGEH1, ZXDB, MTMR8, ZC3H12B, ZC4H2, MIR223HG, HEPH, STARD8, IGBP1,
KIF4A, PDZD11, DLG3, TEX11, GJB1, RTL5, PIN4, ERCC6L, PHKA1, NAP1L2, CHIC1, MAP2K4P1, XIST, ENSG00000278039, FTX, ZCCHC13, ABCB7, MAGEE1, P2RY10, RPS6KA6, HDX, UBE2DNL, SATL1, ZNF711, CHM,
SYTL4, TRMT2B, ENSG00000231643, BTK, RPL36A, RPL36A-HNRNPH2, ARMCX1, ARMCX2, BEX5, FOXN3P1, BEX1, TCEAL5, H2BW2, FAM199X, IL1RAPL2, RBM41, DNAAF6, NUP62CL, ENSG00000289923, PSMD10, ATG4A, COL4A5, COL4A6, GNG5B, PAK3,
RBMXL3, PLS3, SLC6A14, DOCK11, IL13RA1, LONRF3, PGRMC1, SLC25A5, SLC25A5-AS1, ENSG00000279601, SOWAHD, ENSG00000101883, NKAPP1, LAMP2, C1GALT1C1, GLUD2, THOC2, MEMO1P4, ENSG00000237025, TENM1, ENSG00000232599, SMARCA1, ENSG00000235189, BCORL1, ELF4,
ZNF280C, SLC25A14, ENSG00000274775, ENSG00000290740, ARHGAP36, LINC01201, IGSF1, LOC124905218, RAP2C-AS1, LINC02243, CT55, SMIM10L2A, INTS6L, INTS6L-AS1, ENSG00000231513, MAP7D3, ARHGEF6, ENSG00000291054, FGF13, ATP11C, MAGEC1, MAGEC2, FMR1NB, TMEM185A, MAGEA8,
ENSG00000230899, MAMLD1, MTMR1, RNU6-383P, MAGEA4, GABRE, GABRA3, GABRQ, CSAG1, MAGEA12, CSAG4, ZNF185, LOC124905237, MAGEA1, LOC105373373, PNMA6F, ENSG00000063587, SLC6A8, ABCD1, BCAP31, SRPK3, NAA10, RENBP, IRAK1, MIR718,
AC245140.1, ATP6AP1, ATP6AP1-DT, LAGE3, UBL4A, GAB3, FUNDC2, CMC4, BRCC3, MTCP1, RAB39B, CLIC2, RPS4Y1, AC006040.1, ZFY, ENSG00000231988, DDX3Y, ENSG00000234620, EIF1AY, TTTY10
